Gene list: testis (part 1 of 2)
Species: Homo sapiens
Database: Harmonizome dataset TISSUES Curated Tissue Protein Expression Evidence Scores
Description: A typically paired male reproductive gland that produces sperm and that in most mammals is contained within the scrotum at sexual maturity. (BRENDA Tissue and Enzyme Source Ontology, BTO_0001363)
Set type: tissue
Association: protein-tissue associations by integrating evidence from manual literature curation
Measurement: association by literature curation

Genes (4174):
AACS, AANAT, AATF, ABCA12, ABCA5, ABCA8, ABCB5, ABCC10, ABCC11, ABCC12, ABCF1, ABHD1, ABHD11, ABHD12, ABHD15, ABHD16A, ABHD2, ABRAXAS1, ABT1, ACACA, ACAD10, ACBD5, ACE, ACE2, ACKR3,
ACOT13, ACOT9, ACP4, ACR, ACRV1, ACSBG1, ACSBG2, ACSL1, ACSL4, ACSL6, ACSS1, ACSS3, ACTL6A, ACTL7A, ACTL7B, ACTL8, ACTL9, ACTR1A, ACTR1B, ACTR8, ACTRT1, ACTRT2, ACVR2A, ACYP1, ADAD1,
ADAD2, ADAM11, ADAM18, ADAM2, ADAM20, ADAM21, ADAM29, ADAM30, ADAM32, ADAM33, ADAM5, ADAM7, ADAMTS13, ADAMTSL5, ADARB1, ADAT1, ADCY10, ADCY5, ADCYAP1, ADCYAP1R1, ADD1, ADGB, ADGRA2, ADGRF2P, ADGRF4,
ADH1B, ADK, ADNP2, ADO, ADORA3, ADPGK, ADPRM, ADRA2A, ADSS1, AEBP2, AFF2, AFF3, AFG2A, AGAP1, AGBL2, AGBL3, AGBL5, AGFG1, AGPAT3, AGXT2, AHCTF1, AHCY, AHCYL1, AHI1, AHNAK2,
AIDA, AIF1L, AJUBA, AK7, AK8, AK9, AKAP1, AKAP12, AKAP13, AKAP14, AKAP3, AKAP4, AKAP8, AKNAD1, AKR1B15, AKR1C1, AKR1C8, AKR1E2, AKT3, ALDH1A2, ALDH1B1, ALDH3A2, ALDH5A1, ALDH9A1, ALDOA,
ALG1, ALG13, ALG2, ALKBH2, ALKBH6, ALKBH7, ALMS1, ALPK2, AMBRA1, AMHR2, AMOTL1, AMOTL2, AMPD2, AMPD3, ANAPC11, ANAPC4, ANAPC7, ANKAR, ANKEF1, ANKIB1, ANKLE2, ANKMY1, ANKRD12, ANKRD13A, ANKRD13B,
ANKRD13C, ANKRD20A1, ANKRD20A3P, ANKRD26, ANKRD27, ANKRD28, ANKRD34A, ANKRD37, ANKRD49, ANKRD6, ANKRD7, ANLN, ANO1, ANO10, ANO6, ANP32B, ANXA11, AOPEP, AP1M2, AP2A2, AP2B1, AP3M2, AP4E1, AP5M1, AP5S1,
APLF, APLP2, APMAP, APOA1, APOBEC3G, APOBEC4, APOL3, APOLD1, APPBP2, APPL2, AQP11, AQP5, AQP8, AREL1, ARFGAP1, ARFGAP2, ARFGAP3, ARFGEF1, ARFIP2, ARG2, ARGLU1, ARHGAP11A, ARHGAP11B, ARHGAP12, ARHGAP17,
ARHGAP19, ARHGAP20, ARHGAP22, ARHGAP30, ARHGAP33, ARHGAP36, ARHGAP42, ARHGAP44, ARHGAP45, ARHGAP5, ARHGAP8, ARHGEF10, ARHGEF10L, ARHGEF26, ARHGEF3, ARHGEF39, ARHGEF40, ARHGEF6, ARHGEF7, ARID2, ARID3B, ARID4B, ARIH2OS, ARL1, ARL13A,
ARL14EP, ARL15, ARL4C, ARL6, ARL8B, ARMC12, ARMC3, ARMCX3, ARMCX4, ARMH4, ARNT, ARPC4, ARPP21, ARRB2, ARRDC4, ARSA, ARSB, ARSD, ARSK, ART3, ART5, ARV1, ASAH1, ASAP3, ASB14,
ASB17, ASB3, ASB5, ASB7, ASB9, ASCC2, ASCC3, ASF1B, ASIC3, ASMTL, ASNS, ASPG, ASPSCR1, ASRGL1, ASXL1, ASXL2, ASXL3, ASZ1, ATAD2, ATAD3A, ATE1, ATF7IP, ATF7IP2, ATG10, ATG16L1,
ATG4A, ATG4B, ATG4C, ATG7, ATG9A, ATG9B, ATIC, ATL2, ATL3, ATMIN, ATOSB, ATP10A, ATP11B, ATP11C, ATP1A4, ATP5F1A, ATP5IF1, ATP5PO, ATP6AP1, ATP6AP2, ATP6V0A1, ATP6V1E2, ATP8A2, ATP8B2, ATP8B3,
ATP9B, ATPAF1, ATPSCKMT, ATRIP, ATXN2L, ATXN7, ATXN7L3, AUH, AURKC, B3GALNT2, B3GLCT, B3GNT1, B4GALNT2, B4GALNT3, B4GALT1, BABAM2, BAG2, BAG3, BAG6, BAGE2, BAGE3, BAHD1, BANF2, BAP1, BARHL1,
BAZ1A, BAZ1B, BAZ2A, BAZ2B, BBC3, BBOF1, BBS4, BBS5, BBX, BCAR1, BCAR3, BCKDHB, BCL2, BCL2L11, BCL2L13, BCLAF1, BCLAF3, BDP1, BEAN1, BIRC2, BIRC8, BLOC1S3, BLTP1, BLTP2, BLZF1,
BMP1, BMP2K, BMP8B, BMPR1A, BOD1, BOD1L1, BOLL, BPIFA3, BPIFB1, BPIFB2, BPNT2, BRAF, BRAP, BRAT1, BRCA1, BRCC3, BRD2, BRD4, BRD8, BRD9, BRDT, BRF1, BRME1, BRMS1, BRS3,
BRSK1, BTBD1, BTBD2, BTBD6, BTBD7, BTBD9, BTG4, BTRC, BUB1, BUB3, C10orf90, C16orf46, C16orf78, C18orf32, C18orf54, C19orf12, C19orf18, C1orf159, C1orf198, C1orf56, C1orf87, C1QTNF6, C1QTNF7, C1QTNF9, C1QTNF9B,
C20orf141, C2CD2, C2CD3, C2orf66, C2orf69, C3orf18, C3orf38, C9orf57, C9orf72, C9orf78, CA14, CAB39, CABIN1, CABLES1, CABS1, CABYR, CACFD1, CACHD1, CACNA1H, CACUL1, CACYBP, CADPS2, CALCOCO1, CALCOCO2, CALHM6,
CALR3, CAMK2B, CAMKV, CAMP, CAMSAP1, CAMSAP3, CAND1, CAND2, CAPG, CAPN11, CAPN14, CAPS2, CAPSL, CAPZA3, CARD17P, CARF, CARMIL1, CARS1, CASC3, CASKIN2, CASP4, CAST, CATSPER1, CATSPER2, CATSPERD,
CATSPERE, CATSPERG, CBLB, CBLL1, CBLL2, CBY2, CC2D1B, CCAR1, CCAR2, CCDC110, CCDC126, CCDC136, CCDC14, CCDC180, CCDC181, CCDC25, CCDC39, CCDC40, CCDC59, CCDC6, CCDC62, CCDC66, CCDC70, CCDC86, CCDC87,
CCDC88A, CCDC90B, CCDC91, CCDC92, CCDC9B, CCIN, CCNA1, CCNB2, CCNB3, CCNI, CCNL1, CCNL2, CCNP, CCNY, CCNYL1, CCP110, CCRL2, CCSER2, CCT2, CCT5, CCT6B, CCZ1, CCZ1B, CD2BP2, CD300LG,
CD302, CD46, CDADC1, CDC14B, CDC14C, CDC20, CDC25B, CDC25C, CDC42BPA, CDC42EP3, CDC42EP4, CDC50A, CDC50CP, CDC7, CDCA2, CDCA3, CDH12, CDH13, CDH2, CDH24, CDH3, CDHR1, CDIP1, CDIPT, CDK10,
CDK12, CDK14, CDK15, CDK16, CDK17, CDK19, CDK2AP1, CDK5, CDK5RAP1, CDK5RAP2, CDK8, CDKAL1, CDKL3, CDKN2AIP, CDNF, CDR2, CDY1, CDY1B, CDY2A, CDYL, CEACAM19, CEACAM21, CEBPZ, CELF1, CELF2-AS1,
CEMIP2, CEND1, CENPI, CENPQ, CENPU, CEP104, CEP112, CEP120, CEP128, CEP135, CEP152, CEP164, CEP170, CEP170P1, CEP19, CEP192, CEP290, CEP41, CEP43, CEP44, CEP57, CEP63, CEP70, CEP72, CEP76,
CEP85, CEP85L, CEP95, CEP97, CERS3, CES2, CETN1, CETN3, CFAP251, CFAP263, CFAP410, CFAP45, CFAP52, CFAP58, CFAP65, CFAP68, CFAP70, CFAP91, CFD, CFH, CFL1, CGAS, CGGBP1, CGREF1, CHAMP1,
CHCHD4, CHD5, CHDH, CHEK1, CHFR, CHIC1, CHID1, CHKA, CHMP4B, CHMP7, CHPF, CHPT1, CHRM3, CHST14, CHST4, CHST9, CHTF8, CHURC1, CIAPIN1, CIART, CIB4, CILP, CIMAP1A, CIMAP3, CIMIP2A,
CIP2A, CIPC, CIRSR, CIZ1, CKAP2, CKAP2L, CLASP1, CLASP2, CLCN2, CLCN3, CLDN12, CLDN14, CLDN2, CLDND1, CLDND2, CLEC10A, CLEC12A, CLEC1B, CLEC2D, CLEC4M, CLGN, CLIC1, CLMN, CLPB, CLPX,
CLTC, CLTCL1, CLU, CLUH, CMPK2, CMTM1, CMTM2, CMTR1, CMTR2, CNDP2, CNEP1R1, CNKSR2, CNN1, CNNM1, CNNM2, CNNM3, CNNM4, CNOT1, CNOT10, CNOT12, CNOT2, CNOT3, CNOT4, CNOT6L, CNOT7,
CNOT8, CNST, CNTN3, CNTN4, CNTNAP3B, CNTROB, COA6, COA7, COASY, COBL, COG2, COG4, COG5, COL13A1, COL23A1, COL6A5, COLGALT1, COMMD4, COP1, COPB1, COPB2, COPE, COPG1, COPS4, COPS7B,
COQ9, COTL1, COX18, COX6A1, COX6B2, COXFA4L3, CPA5, CPD, CPE, CPEB1, CPEB3, CPLANE1, CPS1, CPSF2, CPSF7, CPXCR1, CPXM1, CPXM2, CPZ, CRAMP1, CRCP, CREB1, CREBRF, CREM, CRISP2,
CRISPLD1, CRISPLD2, CRY1, CRY2, CRYBG3, CRYGB, CRYGD, CRYZ, CRYZL1, CSE1L, CSMD2, CSMD3, CSNK1A1L, CSNK1G2, CSNK1G3, CSPP1, CSRP3, CST8, CST9L, CSTF1, CSTF2T, CSTL1, CT83, CTAGE1, CTAGE4,
CTAGE8, CTCFL, CTDSPL2, CTNNA2, CTNNBL1, CTNND1, CTNS, CTPS1, CTPS2, CTSF, CTSS, CTTN, CTTNBP2NL, CTU1, CUL3, CUL4B, CUL5, CUL7, CUL9, CWC15, CWC22, CXCL16, CXCR3, CXorf66, CXXC1,
CYB561, CYB5B, CYB5R1, CYB5R2, CYB5R3, CYB5R4, CYLC1, CYLC2, CYP11A1, CYP27C1, CYP39A1, CYS1, CYTH1, CYTH2, CYTIP, DAGLB, DALRD3, DAOA, DAP3, DARS2, DAW1, DAZ1, DAZ2, DAZ3, DAZ4,
DAZAP1, DAZAP2, DAZL, DBF4, DBN1, DCAF1, DCAF11, DCAF12, DCAF13, DCAF15, DCAF16, DCAF17, DCAF4, DCAF6, DCDC1, DCLRE1B, DCP1B, DCST1, DCST2, DCTD, DCTN4, DCXR, DDAH1, DDHD1, DDHD2,
DDI1, DDIAS, DDX10, DDX11, DDX11L8, DDX19B, DDX20, DDX24, DDX25, DDX27, DDX28, DDX31, DDX3Y, DDX4, DDX43, DDX52, DDX53, DDX55, DDX60L, DECR2, DEDD, DEDD2, DEFB106A, DEFB106B, DEFB107A,
DEFB107B, DEFB108B, DEFB118, DEFB119, DEFB124, DEFB125, DEFB126, DEFB127, DEFB128, DEFB129, DEFB132, DEK, DENND1B, DENND2B, DENND2C, DENND5B, DENND6A, DENND6B, DEPDC1, DEPDC5, DEPDC7, DERL3, DEUP1, DGAT2, DGCR8,
DGKD, DGKH, DGLUCY, DHCR24, DHCR7, DHDDS, DHODH, DHRS1, DHRSX, DHX29, DHX30, DHX32, DHX33, DHX36, DHX40, DHX57, DIAPH3, DIDO1, DIO2, DIPK1C, DIPK2A, DIS3, DIS3L2, DISP1, DKK2,
DKKL1, DLEC1, DLGAP1, DLGAP2, DMAC1, DMAC2, DMC1, DMD, DMRT1, DMRT2, DMRT3, DMRTA1, DMRTA2, DMRTB1, DMRTC1, DMRTC1B, DMRTC2, DMTF1, DNAAF1, DNAAF11, DNAAF19, DNAAF3, DNAH1, DNAH10, DNAH11,
DNAH12, DNAH17, DNAH2, DNAH3, DNAH5, DNAH7, DNAH8, DNAI1, DNAI2, DNAI4, DNAJA1, DNAJA4, DNAJB1, DNAJB12, DNAJB13, DNAJB14, DNAJB6, DNAJB8, DNAJC10, DNAJC11, DNAJC15, DNAJC16, DNAJC27, DNAJC30, DNAJC5B,
DNAJC5G, DNAL4, DNHD1, DNLZ, DNMT3A, DNMT3B, DNTT, DNTTIP2, DOCK10, DOCK11, DOCK8, DONSON, DPEP2, DPEP3, DPH3, DPP8, DPPA3, DPPA4, DPT, DPY19L1, DPY19L2, DPY19L2P2, DPYSL2, DR1, DRAM2,
DRC1, DRC11, DRC4, DRC7, DRC8, DRC9, DRG1, DSE, DSG1, DSG4, DSN1, DSTN, DTL, DTNA, DTX3, DUSP10, DUSP15, DUSP19, DUSP28, DUSP4, DUSP7, DYM, DYNC1I2, DYNC1LI2, DYNC2H1,
DYNC2LI1, DYNLRB1, DYNLRB2, DYNLT1, DYRK1B, DYRK3, DYRK4, DZANK1, DZIP1, DZIP1L, DZIP3, E2F7, E2F8, EARS2, EBF1, ECD, ECM1, ECM2, ECT2, EDC4, EDEM1, EDEM3, EDNRA, EDRF1, EEF1E1,
EEF1G, EFCAB10, EFCAB12, EFCAB13, EFCAB3, EFCAB5, EFCAB6, EFHB, EFHC2, EFHD2, EFNB3, EFR3A, EGF, EGFL6, EGFLAM, EGLN2, EGR2, EGR3, EHMT1, EIF2AK3, EIF2AK4, EIF2B3, EIF2B4, EIF2S3, EIF3A,
EIF3L, EIF4B, EIF4E, EIF4ENIF1, EIF4G3, EIF5, EIF5A, EIF5B, ELAC2, ELAVL2, ELL2, ELMO1, ELMO2, ELMOD2, ELOA2, ELOVL2, ELOVL5, ELP2, ELP4, EMC1, EMC10, EMD, EMG1, EMILIN3, EML3,
EML5, EML6, EMSY, ENAH, ENGASE, ENKUR, ENOX1, ENPP2, ENPP6, ENSA, EP400, EPB41L5, EPC1, EPC2, EPHA10, EPHA6, EPHX1, EPHX4, EPM2A, EPPIN, EPRS1, EPS8, EQTN, ERAP1, ERBIN,
ERCC2, ERCC6L, ERCC6L2, ERFE, ERG, ERGIC1, ERI1, ERI2, ERLIN2, ERMARD, ERMP1, ERN1, ERO1B, ERP29, ERRFI1, ERVW-1, ESCO2, ESPN, ESR2, ESRRB, ESYT3, ETF1, ETFBKMT, ETNK2, ETV1,
ETV2, ETV5, ETV6, EXD1, EXD2, EXO1, EXOC1, EXOC3L2, EXOC4, EXOC7, EXTL3, EYA4, EZH2, FADS1, FAF1, FAHD2B, FAIM, FAM107B, FAM111A, FAM111B, FAM131A, FAM133B, FAM13B, FAM163A, FAM170A,
FAM174B, FAM184A, FAM186B, FAM187B, FAM194C, FAM209A, FAM209B, FAM20A, FAM220A, FAM241B, FAM53A, FAM76B, FAM81B, FAM8A1, FAM9B, FAM9C, FAN1, FANCB, FANCD2, FANCE, FANCI, FANCL, FANCM, FANK1, FAR2,
FARP2, FARSA, FARSB, FASTK, FASTKD2, FAT2, FATE1, FBF1, FBH1, FBLIM1, FBXL19, FBXL22, FBXL5, FBXL7, FBXO11, FBXO15, FBXO21, FBXO24, FBXO31, FBXO33, FBXO38, FBXO4, FBXO7, FBXO9, FBXW5,
FCGR2A, FDXR, FECH, FEM1C, FER, FER1L5, FERMT1, FEZ2, FEZF1, FGD4, FGD5, FGF22, FGFBP3, FGFR1, FHL1, FHL5, FHOD3, FIGNL1, FIMP1, FIP1L1, FITM2, FIZ1, FKBP10, FKBP5, FKBP6,
FLACC1, FLRT3, FLT3, FLYWCH1, FMNL3, FMO5, FMR1NB, FNBP4, FNDC1, FNDC3A, FNDC3B, FNDC7, FNDC8, FOCAD, FOXA1, FOXD4, FOXD4L1, FOXJ1, FOXM1, FOXP1, FRAT1, FREM1, FRK, FRMD1, FRMD4B,
FRMD8, FRMPD1, FRMPD2, FRRS1, FRYL, FSAF1, FSCB, FSCN1, FSCN3, FSD1, FSHR, FTHL17, FTL, FUT4, FXR1, FXYD1, FYTTD1, G2E3, GAA, GAB1, GABARAPL2, GABPB1, GABRB3, GAD1, GADL1,
GAL3ST4, GALC, GALE, GALNT14, GALNT7, GALNTL5, GAPDHS, GAPVD1, GAREM1, GARIN2, GARIN3, GARIN4, GARNL3, GART, GAS1, GASK1A, GASK1B, GBE1, GBP4, GCC2, GCLC, GCNA, GCNT7, GDAP1, GDF6,
GDF7, GDPD5, GEM, GEMIN4, GEMIN5, GET4, GFI1, GGA1, GGA3, GGN, GGPS1, GIGYF2, GIMAP7, GIN1, GINM1, GIPC2, GJA9, GK2, GK3, GKAP1, GLB1, GLCCI1, GLE1, GLG1, GLI4,
GLIPR1L1, GLIPR1L2, GLIS3, GLMP, GLRX2, GLRX5, GLT1D1, GLT8D1, GLUD2, GLUL, GLYR1, GMCL1, GMEB2, GML, GMPS, GNA11, GNA12, GNA13, GNAI2, GNAL, GNG11, GNG5, GNPDA1, GNPTG, GNRHR,
GNRHR2, GNS, GOLGA1, GOLGA2P5, GOLGA5, GOLGA6A, GOLGA6B, GOLGA8EP, GOLGA8F, GOLGA8G, GOLM1, GOLPH3, GORAB, GORASP2, GOSR1, GOT1, GOT1L1, GPAA1, GPAT2, GPAT3, GPATCH11, GPATCH8, GPBP1, GPBP1L1, GPC5,
GPCPD1, GPD2, GPHN, GPHRA, GPHRB, GPI, GPN1, GPR135, GPR137, GPR161, GPR18, GPR87, GPRC5B, GPRC5D, GPRIN1, GPS1, GPS2, GPX4, GRAMD1C, GRB10, GRB14, GREB1L, GRHL3, GRHPR, GRID1,
GRK2, GRK4, GRM1, GRPEL1, GRSF1, GSC, GSG1, GSN, GSPT2, GSTCD, GSTM1, GSTM2, GSTM3, GSTM4, GSTO2, GTF2A1L, GTF2H2C, GTF2H3, GTF2IRD2, GTF3C4, GTPBP2, GTPBP4, GTSF1, GUCA1A, GUF1,
GUK1, GXYLT1, GZF1, H1-7, H1-9P, H2AC1, H2AC11, H2BC1, H2BW1, H3-3A, H3-3B, H3-4, H3-5, H6PD, HACD2, HACE1, HACL1, HADHA, HARBI1, HARS1, HASPIN, HAT1, HAUS1, HAUS2, HAUS6,
HAUS7, HBP1, HCCS, HCFC2, HDAC11, HDAC2, HDAC5, HDGFL3, HDHD2, HDHD5, HEATR5B, HEATR9, HECTD1, HELLS, HENMT1, HERC2, HERPUD1, HERPUD2, HESX1, HEY2, HHAT, HHIP, HHLA1, HIBADH, HIBCH,
HIC2, HID1, HIKESHI, HINFP, HIPK1, HIPK2, HIPK4, HK2, HLF, HLTF, HM13, HMCN2, HMGB1, HMGCL, HMX2, HNRNPAB, HOMEZ, HOOK1, HORMAD1, HORMAD2, HOXB4, HP1BP3, HPD, HPS4, HRG,
HS2ST1, HS6ST2, HSD11B1, HSD17B11, HSD17B3, HSD3B7, HSDL2, HSF2BP, HSF5, HSFX1, HSFX2, HSFY1, HSFY2, HSP90AA1, HSP90AB1, HSPA13, HSPA14, HSPA1L, HSPA4L, HSPA9, HSPB7, HSPB9, HSPH1, HTR2A, HTR7,
HVCN1, HYCC1, HYCC2, HYDIN, HYLS1, HYPK, ICE2, IDE, IDH2, IFFO1, IFT122, IFT172, IFT43, IFT54, IFT56, IFT57, IFT70A, IFT74, IFT80, IFT88, IGFBP7, IGFBPL1, IGFN1, IGLL1, IGSF1,
IGSF10, IGSF11, IHH, IKBIP, IKBKB, IKZF2, IKZF5, IL12RB1, IL13RA2, IL15, IL16, IL17RD, IL17RE, IL1RAPL1, IL20, IL25, IL37, IL4I1, IL4R, IL7R, ILKAP, IMP3, IMP4, IMPACT, INCA1,
INCENP, ING1, INHA, INHBA, INO80, INO80D, INPP4A, INPP4B, INPP5F, INSL3, INSL6, INTS1, INTS10, INTS13, INTS2, INTS3, INTS6, INTS7, INTS8, IPO11, IPO13, IPO5, IPO7, IPO8, IPPK,
IQCE, IQCN, IQGAP2, IQUB, IRAG2, IRF2BP1, IRGC, ISG15, ISG20L2, ISL1, ISY1, ISYNA1, ITGA3, ITGAV, ITGB3BP, ITM2C, ITPRID2, ITPRIP, ITPRIPL1, IVD, IVNS1ABP, IWS1, IZUMO1, IZUMO2, IZUMO4,
JAG1, JAKMIP1, JAKMIP3, JARID2, JAZF1, JHY, JKAMP, JPT1, JPT2, JRKL, JUN, KALRN, KANK1, KANSL1, KANSL1L, KANSL3, KASH5, KAT2A, KAT5, KATNAL2, KATNBL1, KAZN, KCMF1, KCND1, KCNE1,
KCNIP1, KCNJ13, KCNK6, KCNMA1, KCNMB2, KCNT1, KCTD12, KCTD17, KCTD18, KCTD19, KCTD3, KCTD7, KCTD9, KDELR2, KDM1A, KDM2A, KDM2B, KDM3A, KDM4B, KDM4C, KDM4D, KDM5A, KDM5B, KEL, KHDC3L,
KHDRBS3, KIAA0319L, KIAA0586, KIAA1549, KIAA1586, KIAA2013, KIDINS220, KIF18A, KIF18B, KIF1C, KIF20B, KIF21A, KIF22, KIF24, KIF26A, KIF27, KIF2A, KIF2B, KIF2C, KIF3A, KIF3B, KIF4A, KIF6, KIF9, KIFAP3,
KIFC1, KIFC3, KIN, KIZ, KLC2, KLF17, KLF7, KLHDC10, KLHDC3, KLHL10, KLHL12, KLHL13, KLHL15, KLHL20, KLHL25, KLHL7, KLK11, KLK6, KLRK1, KMT2B, KMT5A, KMT5B, KNL1, KNSTRN, KNTC1,
KPNA1, KPNA2, KPNA3, KPNA4, KPNA5, KPNB1, KRAS, KREMEN2, KRI1, KRR1, KRT10-AS1, KRT23, KRT33A, KRT72, KRT8, KRTAP21-3, KRTAP6-2, KRTCAP2, KRTDAP, KSR2, KTN1, L3HYPDH, L3MBTL4, LAMB4, LAMP1,
LAMP3, LAMP5, LANCL1, LANCL2, LARP1B, LARP7, LARS2, LAS1L, LATS2, LBX1, LCA5, LCMT1, LDHAL6B, LDHC, LDLRAD3, LDLRAD4, LEF1, LEFTY1, LEFTY2, LEMD1, LEMD3, LEPROT, LETM1, LETM2, LGI4,
LGTN, LHX8, LHX9, LIAS, LIG3, LIMS1, LIMS3, LIN28A, LIN28B, LIN7A, LIN7B, LIN9, LINC00477, LINC02903, LIPE, LIPJ, LLGL2, LMAN2L, LMBR1L, LMBRD2, LMF1, LMLN, LMNTD1, LONP2, LOXHD1,
LOXL4, LPAR1, LPAR3, LPAR6, LPCAT1, LPCAT3, LPCAT4, LPGAT1, LPIN1, LRAT, LRCH3, LRGUK, LRIT1, LRP10, LRP5L, LRPPRC, LRRC19, LRRC3, LRRC37A, LRRC37A3, LRRC37B, LRRC3B, LRRC41, LRRC52, LRRC55,
LRRC8B, LRRCC1, LRRFIP2, LRRK2, LRRN1, LRSAM1, LRTM2, LRTOMT, LRWD1, LSG1, LSM14A, LSM14B, LSMEM1, LSR, LTN1, LUZP1, LUZP4, LVRN, LY86, LYAR, LYPD4, LYPD6, LYPLA1, LYPLA2, LYRM2,
LYSMD3, LYZL1, LYZL2, LYZL4, LYZL6, LZTFL1, M1AP, MACROD2, MAD1L1, MAD2L1, MAD2L1P1, MADD, MAEL, MAGEA1, MAGEA11, MAGEB18, MAGED1, MAGED2, MAGEE1, MAGEH1, MAK, MAK16, MALT1, MAMDC2, MAMDC4,
MAMLD1, MAMSTR, MAN1A1, MAN1B1, MAN2A2, MAN2C1, MANSC1, MAP10, MAP1LC3B, MAP1S, MAP2K4, MAP2K7, MAP3K12, MAP3K13, MAP3K15, MAP3K2, MAP4K3, MAP4K4, MAP4K5, MAP7D1, MAP7D2, MAP7D3, MAPK15, MAPKAPK2, MARCHF10,
MARCHF7, MARCHF8, MARF1, MARVELD3, MASP1, MAST2, MAT2A, MATK, MATN2, MATR3, MAU2, MB21D2, MBD2, MBD4, MBD6, MBNL1, MBNL3, MBOAT2, MBTPS1, MCAT, MCCC2, MCF2, MCM10, MCM3, MCM4,
MCM8, MCM9, MCMDC2, MCPH1, MCU, MDC1, MDH1B, MDM4, MDN1, ME1, MEA1, MED1, MED20, MED22, MED23, MED24, MED25, MED29, MED4, MED6, MED8, MEF2D, MEGF11, MEIS2, MEIS3,
MELK, MEMO1, MEP1B, MEST, METTL13, METTL15, METTL23, METTL2A, METTL2B, METTL4, METTL5, MEX3B, MFAP3, MFAP3L, MFN1, MFN2, MFSD2A, MFSD6L, MFSD8, MGA, MGAT4C, MGME1, MIA2, MIB2, MICAL1,
MICAL2, MICAL3, MICU2, MIEF1, MIEF2, MIER1, MIER3, MIMS2, MINDY1, MINDY3, MIOS, MIP, MIR1244-1, MIS18A, MIS18BP1, MITD1, MKLN1, MKRN1, MLF1, MLF2, MLLT3, MLLT6, MLST8, MMP2, MMP28,
MMS19, MMS22L, MMUT, MNS1, MOB2, MOB3B, MOGS, MORC1, MORC2, MORC4, MORF4, MOSPD2, MOV10, MOV10L1, MPI, MPLKIP, MPP4, MPP7, MPPE1, MR1, MRAS, MRGPRX3, MRM1, MRM3, MROH7,
MRPL33, MRPL36, MRPL51, MRPS30, MRPS31, MRPS35, MRPS5, MRTFA, MRTFB, MRTO4, MS4A14, MS4A6E, MSH2, MSH4, MSMO1, MSR1, MSRB3, MSTO1, MTA3, MTCH1, MTCL1, MTDH, MTFR1, MTFR2, MTG1,
MTG2, MTHFD1L, MTHFD2L, MTM1, MTMR14, MTMR2, MTMR6, MTMR9, MTNAP1, MTPAP, MTR, MTRFR, MTSS1, MTUS1, MTX1, MTX2, MUC19, MUC4, MUCL3, MUL1, MXD3, MYADM, MYB, MYBBP1A, MYC,
MYEF2, MYL12A, MYL5, MYLK, MYNN, MYO18A, MYO18B, MYO1C, MYO1D, MYO7A, MYO7B, MYO9A, MYOCD, MYOM3, MYOZ3, MYRIP, MYT1L, N4BP2, NAA60, NACA, NACA3P, NAE1, NAGLU, NAIP, NANOG,
NANOGNB, NANOGP1, NANOS1, NANOS2, NAPA, NAPB, NASP, NAT10, NAXD, NBEA, NBN, NBPF11, NBPF12, NBPF3, NBPF4, NBPF5P, NBR1, NCAM1, NCAM2, NCAPG, NCAPG2, NCBP1, NCEH1, NCOA1, NCOA2
